post-embryonic plant morphogenesis
Arabidopsis thaliana, Gene Ontology annotations

The process, occurring after plant embryonic development, by which anatomical structures are generated and organized.

Identifier: GO:0090698
Parent terms: is a anatomical structure morphogenesis
Child terms with annotated genes: stomatal complex morphogenesis (36); guard cell morphogenesis (2); inflorescence morphogenesis (5); seed morphogenesis (11); flower morphogenesis (11); floral whorl morphogenesis (1); plant ovule morphogenesis (2); fruit morphogenesis (8); anther wall tapetum morphogenesis (8); cotyledon morphogenesis (25); post-embryonic plant organ morphogenesis (129)
Aspect: biological process
Evidence codes: IBA biological aspect of ancestor; IEA electronic annotation; IMP mutant phenotype; ISS sequence or structural similarity

Genes annotated directly (3):
- LSH3 (LIGHT-DEPENDENT SHORT HYPOCOTYLS-like protein (DUF640)): involved in, IMP PMID:21245300; IBA
- CR4 (crinkly4): involved in, IEA
- LSH4 (LIGHT-DEPENDENT SHORT HYPOCOTYLS-like protein (DUF640)): involved in, IMP PMID:21435050; IBA

Genes annotated directly: involved in, ISS (8):
- LSH10 (LIGHT-DEPENDENT SHORT HYPOCOTYLS-like protein (DUF640))
- LSH7 (LIGHT-DEPENDENT SHORT HYPOCOTYLS-like protein (DUF640))
- LSH9 (LIGHT-DEPENDENT SHORT HYPOCOTYLS-like protein (DUF640))
- LSH5 (LIGHT-DEPENDENT SHORT HYPOCOTYLS-like protein (DUF640))
- LSH6 (LIGHT-DEPENDENT SHORT HYPOCOTYLS-like protein (DUF640))
- LSH1 (LIGHT-DEPENDENT SHORT HYPOCOTYLS-like protein (DUF640))
- LSH8 (LIGHT-DEPENDENT SHORT HYPOCOTYLS-like protein (DUF640))
- LSH2 (LIGHT-DEPENDENT SHORT HYPOCOTYLS-like protein (DUF640))

Further genes annotated to more specific terms (215):
ABCA9, ABCB1, ABCB13, ABCB19, ABCB20, ABCB6, ABCG11, ABCG14, ABCG9, ABO1, AFO, AGL79, AIL5, AIL6, AIL7, AIR1, AIR12, AIR3, AIR9, AMT1;1, AMT1;3, AN, AP2, AP3, ARF19,
ASA1, ASB1, AT1G02410, AT1G27695, AT1G71090, AT1G71866, AT1G72490, AT1G80133, AT2G17500, AT2G18480, AT2G31090, AT2G32280, AT2G33680, AT2G42490, AT2G46810, AT3G13898, AT3G61950, AT4G01460, AT4G18570, AT4G30880, AT4G35910, AT4G37180, AT4G37810, AT5G10310, AT5G19730,
AT5G22720, AT5G43590, AT5G47390, AT5G65590, AT5G66815, ATHB13, AtHB23, ATMPK13, ATX1, ATXR2, AUX1, BIG, BLI, BOB1, BOP1, BPEp, BRI1, CDKB1;1, CEG, CHAL, CKX6, CLE16, CLE17, CLL1, CLL2,
CPC, CPD, CSN5A, CVP2, CYCA2;3, CYP38, CYP71, DA1, DCL1, DOT1, DOT2, DOT3, DOT4, DOT5, EMS1, EPF2, ER, ERL1, ERL2, EXO70A1, EXPA14, EXPA17, Fh5, FLP, FMA,
FMO GS-OX5, FOP1, GAUT10, GAUT11, GCP2, GID1A, GID1B, GID1C, GN, GOA, GRP17, GRP19, HAE, HB-2, HEC1, HEC2, HEC3, HEN1, HEN2, HEN4, HSL2, IAA14, IAA20, IAA28, IAA8,
ICE1, ICK1, IDA, IDD14, IDD16, ILR2, JAG, KNAT2, LACS2, LAX2, LAX3, LBD13, LBD16, LBD18, LBD29, LOX1, LOX5, LRS1, MEA, MKK6, MPC, MS1, MUTE, MYB100, MYB22,
MYB33, MYB65, MYB88, NAC036, NAC2, NAM, NEK5, NodGS, NOXY2, NPH4, NSN1, NUB, NUC-L1, OPS, PAPS1, PCN, PFS2, PI, PIN1, PIP5K2, PLP1, PLP5, PMT5, PTL, PUCHI,
RAC3, RBR1, RCD1, RGE1, RHA1, RLF, ROP2, ROXY1, RPD1, RPL, RPN10, RPT2a, SCP2, SDD1, SEP3, SGR5, SKP2A, SPCH, SPK1, SRD2, SRO1, STOMAGEN, SUP, TAA1, TADA,
TAR1, TAR2, TCP4, TIR1, TMM, TOE3, TOP1ALPHA, TSO1, TUBG1, TWD1, WOX11, WOX12, XBAT32, XIP1, YDA
